# teniposide pharmacokinetics pathway

Organism: Rattus norvegicus
Source: Rat Genome Database Pathway Ontology annotations
Evidence codes: ISO sequence orthology

The pathway of processing - absorption, distribution, metabolism or elimination - of teniposide. Genetic variations can result in changes in the availability of the drug.

Genes annotated directly: ISO from SMPDB (4):
- Cyp3a2 (cytochrome P450, family 3, subfamily a, polypeptide 2)
- Cyp3a9 (cytochrome P450, family 3, subfamily a, polypeptide 9)
- Mpo (myeloperoxidase)
- Top2a (DNA topoisomerase II alpha)

Identifier: PW:0002266
Parent terms: is a teniposide drug pathway
